# positive regulation of neurotransmitter secretion

Organism: Xenopus tropicalis
Source: Gene Ontology annotations
Aspect: biological process
Evidence codes: IBA biological aspect of ancestor

Any process that activates or increases the frequency, rate or extent of the regulated release of a neurotransmitter.

Genes annotated directly (1):
- baiap3 (BAI1-associated protein 3): involved in, IBA

Identifier: GO:0001956
Synonyms: up regulation of neurotransmitter secretion; up-regulation of neurotransmitter secretion; upregulation of neurotransmitter secretion
Parent terms: is a regulation of neurotransmitter secretion; is a positive regulation of synaptic transmission; is a positive regulation of neurotransmitter transport; is a positive regulation of secretion by cell
Regulates: positively regulates neurotransmitter secretion
